Pathway: Insulin IGF pathway-mitogen activated protein kinase kinase MAP kinase cascade
Species: Homo sapiens
Database: PANTHER Pathway, Enrichment Map gene sets
Identifier: P00032

Genes (29):
- ELK1 (ETS transcription factor ELK1)
- FOS (Fos proto-oncogene, AP-1 transcription factor subunit)
- IGF1 (insulin like growth factor 1)
- IGF1R (insulin like growth factor 1 receptor)
- IGF2 (insulin like growth factor 2)
- IGF2R (insulin like growth factor 2 receptor)
- INS (insulin)
- INSR (insulin receptor)
- INSRR (insulin receptor related receptor)
- IRS1 (insulin receptor substrate 1)
- IRS2 (insulin receptor substrate 2)
- IRS4 (insulin receptor substrate 4)
- MAP2K1 (mitogen-activated protein kinase kinase 1)
- MAP2K2 (mitogen-activated protein kinase kinase 2)
- MAP2K3 (mitogen-activated protein kinase kinase 3)
- MAPK1 (mitogen-activated protein kinase 1)
- MAPK3 (mitogen-activated protein kinase 3)
- RAF1 (Raf-1 proto-oncogene, serine/threonine kinase)
- RASA1 (RAS p21 protein activator 1)
- RPS6KA1 (ribosomal protein S6 kinase A1)
- RPS6KA2 (ribosomal protein S6 kinase A2)
- RPS6KA3 (ribosomal protein S6 kinase A3)
- RPS6KA4 (ribosomal protein S6 kinase A4)
- RPS6KA5 (ribosomal protein S6 kinase A5)
- RPS6KA6 (ribosomal protein S6 kinase A6)
- RPS6KB1 (ribosomal protein S6 kinase B1)
- RPS6KB2 (ribosomal protein S6 kinase B2)
- SOS1 (SOS Ras/Rac guanine nucleotide exchange factor 1)
- SOS2 (SOS Ras/Rho guanine nucleotide exchange factor 2)
